Gene set: regulation of cell fate specification (GO:0042659)
Species: Caenorhabditis elegans
Database: WormEnrichr library GO Biological Process GeneRIF Predicted zscore
Set type: genes predicted for the term from their co-expression with genes already linked to it

Genes (200):
lron-11, mab-20, ceh-6, egl-46, let-526, ftt-2, egl-26, Y119C1B.10, F57A8.1, inx-3, ldb-1, F47G4.4, epc-1, C44H9.7, atf-2, cdc-14, lrch-1, gei-4, F31A3.5, mps-2, gldi-4, kal-1, dlg-1, dpy-27, tlp-1,
C16H3.3, zag-1, baz-2, epn-1, M03D4.4, daf-1, prkl-1, nlr-1, smp-1, M01B2.10, tsp-21, col-121, W04A8.4, miz-1, C17H11.6, flh-2, jmjd-3.1, C05E11.3, scpl-3, sor-1, elt-6, apb-1, mig-10, ceh-27, grdn-1,
K09F5.6, ins-34, C08F1.11, rnp-1, F33E2.5, coh-1, pros-1, agr-1, ceh-20, pat-9, unc-62, C06A6.2, ddr-2, rabr-1, sax-3, zig-10, irx-1, chts-1, exc-4, ZK484.3, ncam-1, efn-4, egl-30, hpk-1, C40A11.6,
ttbk-7, F58H1.5, unc-6, chd-7, dpy-21, mec-6, F59C12.3, dyf-7, atf-6, magu-2, ebax-1, ptp-3, R02D5.1, tbx-2, fkb-7, syg-2, pha-4, cki-1, dsh-1, F20C5.6, T09B4.5, R03H10.2, ifa-3, mel-11, ceh-16,
sto-1, F53B3.5, C52B9.8, ncx-3, cst-1, sdn-1, pbrm-1, F57G12.1, rhgf-2, clc-7, mig-2, somi-1, let-19, set-20, egl-27, hlh-14, grk-1, daf-19, unc-84, ham-2, peli-1, osg-1, vab-3, flcn-1, T28F4.1,
cey-1, cfz-2, cwn-2, syd-9, ceh-58, ttyh-1, let-607, Y54G11A.9, syd-2, T02E9.5, nsy-4, ceh-34, cam-1, T23F11.4, rgs-5, rga-2, F52G3.1, dgn-1, lin-26, F35D2.3, W03G11.4, C56E6.2, ergi-1, Y110A2AL.4, marc-4,
F59B2.8, tcl-2, mbk-2, tsp-17, set-19, K01A2.3, pqn-21, K04B12.2, cbp-1, afd-1, R148.5, lin-66, igcm-3, T26C12.3, cpg-24, ceh-48, hbl-1, B0286.1, bath-38, tol-1, bed-2, spat-3, ZK287.1, ZK512.1, twf-2,
fox-1, sup-37, gogo-1, hmp-1, faxc-1, eya-1, goa-1, C05D9.7, lgl-1, nra-3, bet-2, mec-8, F14B4.1, spig-12, arrd-4, skr-21, ina-1, zfp-1, F38B6.6, nab-1, hmr-1, Y49A10A.2, ags-3, rgs-1, aqp-2
